# resistance to chemicals: decreased (alpha-pinene)

Organism: Candida albicans SC5314
Source: Candida Genome Database phenotype annotations

Genes whose perturbation gives this phenotype (2):
- KAR3 (Kar3p): null, heterozygous diploid, classical genetics PMID:37058783; null, homozygous diploid, classical genetics PMID:37058783
- USO5 (Uso5p): null, heterozygous diploid, classical genetics PMID:37058783; null, homozygous diploid, classical genetics PMID:37058783

Parent terms: is a resistance to chemicals: decreased
